# Metaphyseal dappling

Organism: Homo sapiens
Source: Human Phenotype Ontology gene annotations

The presence of spots or rounded patches of abnormally increased density of metaphyseal bone.

Genes with this phenotype in their diseases (1):
- COL2A1 (collagen type II alpha 1 chain): spondyloepimetaphyseal dysplasia, Strudwick type (OMIM:184250)

Identifier: HP:0011860
Synonyms: Dappled metaphyseal sclerosis
Parent terms: is a Metaphyseal sclerosis
